# BICR18

Organism: Homo sapiens
Source: Harmonizome dataset CCLE Cell Line Gene CNV Profiles
Set type: cell line
Association: gene-cell line associations by copy number variation of gene across cell lines
Measurement: copy number variation by microarray

cell line derived from upper_aerodigestive_tract (Cancer Cell Line Encyclopedia)

High copy number (1316):
WDR12, INSYN2A, TRAK2, MAOB, MAOA, SNORD11, IL20RB, KIF7, FZD7, NOP58, STRADB, STAG1, CATSPERT, NPS, SNORD70, NCK1, MPP4, CDK15, ALS2, SLC35G2, SNORD11B, TMEM237, SUMO1, BMPR2, NDP,
CARF, MIR378C, LOC100129034, PSMB7, MIR181B2, MIR181A2, GOLGA1, NEK6, OLFML2A, MIR181A2HG, RABEPK, PPP6C, NR6A1, SCAI, MAPKAP1, DBR1, NME9, ARMC8, CLDN18, GLE1, DYNC2I2, ODF2, MIR2861, CDK9, MIR3960,
A4GNT, BBLN, COQ4, LCN2, SLC27A4, TRUB2, ENG, ZER1, ZDHHC12, FPGS, LOC100506100, SPTAN1, AK1, MIR4672, ST6GALNAC6, RPL12, CFAP157, MIR219A2, MIR219B, MIR3911, PTRH1, SNORA65, CERCAM, SET, LRSAM1,
PKN3, SWI5, URM1, GOLGA2, DOLK, ZNF79, TTC16, SH2D3C, TOR2A, SPOUT1, TBC1D13, ENDOG, PHYHD1, CIZ1, LRRC8A, MIR199B, MIR3154, DNM1, NUP188, LHX2, MRAS, ADGRD2, NR5A1, PIP5KL1, ST6GALNAC4,
PCCB, NRON, LMX1B, MVB12B, GARNL3, SLC2A8, ZBTB34, ZBTB43, ANGPTL2, RALGPS1, SLC25A36, TRIM42, MIR147A, BRINP1, SNORD90, PDCL, OR1L4, OR5C1, RC3H2, OR1K1, ZBTB26, MIR600HG, ZBTB6, MIR600, STRBP,
OR1J4, OR1B1, OR1J2, OR1J1, OR1L8, OR1L6, OR1L3, GPR21, OR1Q1, OR1N2, OR1N1, MIR601, CRB2, RABGAP1, PTGS1, OR1L1, MIR1471, COPS7B, NPPC, PDE6D, LINC00471, LHX6, MRRF, RBM18, MORN5,
MIR4478, NDUFA8, PTMA, NUCLEOLIN, DAB2IP, NMUR1, SNORD82, SNORA75, SNORD20, SOX14, SLC25A25-AS1, PTGES2-DT, PTGES2, EEIG1, DPM2, STXBP1, NIBAN2, ECEL1, ALPI, GGTA1P, SPACA9, EIF4E2, MIR5001, TIGD1, CHRNG,
CHRND, PRSS56, RNASEH1, ADI1, RNASEH1-DT, TRAPPC12, RPS7, COLEC11, ALLC, CNTRL, FBXW2, LOC100288842, PSMD5, RAB14, C5, CUTALP, TRAF1, PHF19, ALPG, SNORC, NEU2, INPP5D, NGEF, SLC25A25, NAIF1,
TTLL11, PTPRE, FOXI2, MKI67, CLRN3, DZIP1L, KCNJ13, GIGYF2, MAST4, CFAP77, BARHL1, TTF1, DDX31, GTF3C4, AK8, MSL2, PPP2R3A, C10orf90, LRRC27, FANK1, GLRX3, PWWP2B, EBF3, FAM117B, LINC02870,
STK32C, RBP1, RBP2, MIR4297, CTAGE7P, FRG2B, DPYSL4, NMNAT3, MGMT, LINC01164, BNIP3, FGFRL1, C10orf143, PPP2R2D, ARPC5L, PBX3, RPL35, WDR38, ADAM12, PRR23B, PRR23C, PISRT1, PRR23A, FOXL2NB, BPESC1,
FOXL2, MRPS22, KYAT1, COPB2, MED27, UCK1, POMT1, SNORD62B, SNORD62A, PRRC2B, RAPGEF1, PLPP7, PXYLP1, SPSB4, RASA2, ZBTB38, DENND1A, TEX44, FAM161A, CCT4, BCL11A, DIS3L2, STOM, GSN, MEGF9,
CDK5RAP2, DOCK1, CLSTN2, UROS, FLJ37035, MMP21, LOC283038, EDRF1, MIR4484, DHX32, BCCIP, EFHD1, AMER3, GPR148, ARHGEF4, MIR548AQ, DIPK2A, ECEL1P2, FAR2P1, PLS1, TRPC1, HSPA5, NTNG2, SETX, CFAP46,
PAOX, INPP5A, ADGRA1, CALY, FUOM, PRAP1, MIR3944, ECHS1, ADAM8, VENTX, MIR202, KNDC1, UTF1, SPRN, ZNF511, TUBGCP2, LINC01168, NKX6-2, PCOLCE2, SPRNP1, SYCE1, XRN1, ATP1B3, GRK7, RNF7,
CEP70, FAIM, ESYT3, JAKMIP3, FUNDC1, FAM78A, TMEM17, DEMA1, LOC339803, SANBR, PEX13, EHBP1, MIR4432, C15orf61, IQCH-AS1, IQCH, AAGAB, SMAD6, SMAD3, PLSCR2, PLSCR5, PLSCR4, PLOD2, PLSCR1, SKOR1,
ZIC4, ZIC1, CALML4, CLN6, PAQR9, LOC100507389, LOC100289361, SLC9A9-AS1, CHST2, U2SURP, FAM110C, P2RY13, GPR87, SIAH2, PIAS1, ERICH6, GPR171, P2RY14, ATR, CYP2E1, ITGA6, SCART1, GAPVD1, RAPGEF4-AS1, PDK1,
TMEM18, LINC01115, ALKAL2, ACP1, SH3YL1, RAPGEF4, EFHC2, LCTL, ZWILCH, GK5, PIK3CB, TSPAN9, TCERG1L, B3GNT2, MIR5192, COMMD1, XPO1, AHSA2P, PUS10, LINC02877, MYT1L-AS1, SDC2, MAP2K5, CPA3, AGTR1,
CPB1, CLRN1, CLRN1-AS1, IGSF10, MIR5186, P2RY12, TMEM14EP, WWTR1-AS1, CFC1, SERP1, EIF2A, PFN2, LOC646903, ANKUB1, COMMD2, WWTR1, TM4SF4, RNF13, TM4SF18, TM4SF1, TFDP2, EIPR1, CDCA7, MAP3K20-AS1, MAP3K20,
DHX36, GPR149, MME, ARHGEF26, NUP214, P2RY1, ALPP, SNORA70B, REL-DT, REL, PAPOLG, USP34, MED15P9, CCDC74B, RAP2B, PXDN, ARHGEF26-AS1, SILC1, LOC100507537, TRIM59, SHOX2, RSRC1, MFSD1, MIR3919, RARRES1,
GYG1, GFM1, LXN, IQCJ, SLC33A1, HLTF, HLTF-AS1, HPS3, GMPS, CP, MBNL1-AS1, AADACL2, AADACP1, MED12L, SELENOT, TSC22D2, LOC100130691, MIR3128, LINC01249, PLCH1, HNRNPA3, NFE2L2, B3GALNT1, ARL14, TPO,
FAR2P2, MYT1L, KPNA4, SCARNA7, MBNL1, C3orf80, IFT80, MIR15B, MIR16-2, SMC4, IL12A, LOC400940, SOX11, MTG1, PPM1L, CYP4F30P, SSR3, OTOL1, KCNAB1-AS2, MLF1, KCNAB1-AS1, SPTSSB, KCNAB1, SUCNR1, AADAC,
SLC66A1LP, PTX3, TIPARP-AS1, TIPARP, ICA1L, PA2G4P4, LINC00886, LRRN3, EEF1B2, SNORA41, SNORD51, NDUFS1, CMKLR2, INO80D, ZDBF2, POTEF, RRN3P3, MIR2114, MAMLD1, FLACC1, CASP8, TUBA3E, MZT2B, SMPD4, IMP4,
VMA22, PTPN18, VEPH1, SCHIP1, PNPLA8, IQCJ-SCHIP1, NMD3, CDC42EP3, LAMB1, LAMB4, CCNL1, LINC00881, LINC00880, EOLA2-DT, LOC100288911, LEKR1, LINC01304, EIF3IP1, GCSHP3, OTOAP1, MMUT, SMG1P1, NPIPB5, EOLA2, MTM1,
CASP10, LINC02903, DNAJB9, THAP5, MISO1, TUSC7, MYADML, GPATCH11, STRN, FEZ2, HEATR5B, VIT, CEBPZ, SULT6B1, CEBPZOS, EIF2AK2, NRP2, ERLEC1, CHAC2, NDUFB3, CFLAR, HYCC2, CFLAR-AS1, EOLA1-DT, IDS,
MAGEA11, CENPQ, MTMR1, MAP3K13, ZC3H15, FADD, CYP1B1, MEIS1-AS3, MIR4778, ATL2, PRKD3, NDUFAF7, QPCT, TSLIG3A, CRIM1, MIR3682, GPR75, PSME4, SENP2, GPR75-ASB3, ASB3, EHHADH-AS1, EHHADH, ANO1, CDKL4,
EOLA1, TMEM185A, HMGB3, CD99L2, TMEM41A, LIPH, ITGAV, CYP1B1-AS1, LINC00882, MAP3K21, CCDC54, HNRNPLL, GEMIN6, LOC375196, MORN2, DHX57, ARHGEF33, SOS1, RASGRP3, MIR4330, IGSF11-AS1, MIR198, FSTL1, MAGEA8, FGF4,
FGF3, MIR4427, KCNK1, MAP4K3, LRRC58, NAALADL2-AS3, NR1I2, GSK3B, GPR156, UPK1B, B4GALT4, EPHB3, SNTG2, MIR548K, MAGEF1, SNORD66, CHRD, THPO, CLCN2, FAM131A, POLR2H, TEX55, PNMA3, PNMA5, MIR105-2,
MIR105-1, MIR767, MAGEA5P, MAGEA6, CSAG1, MAGEA12, MAGEA3, AFF2, DVL3, ABCF3, AP2M1, ABCC5-AS1, HTR3D, EIF2B5, HTR3E, ABCC5, VPS8, ERO1B, GABRE, MAGEA4, MIR452, NID1, GPR137B, CNGA2, FATE1,
PRRG3, GPR50, VMA21, TSPYL6, LGALS8-AS1, CTTN, ALG3, VWA5B2, MIR1224, CAMK2N2, ECE2, C3orf70, PARL, MAP6D1, GNG4, LOC728730, CD86, CFAP91, MYEOV, COX17, POPDC2, SLC35F3, PLA1A, ARHGAP31, ADPRH,
CD80, TMEM39A, TIMMDC1, POGLUT1, ECT2, NCEH1, SPATA16, PPFIA1, CASR, PSMD2, EIF4G1, B3GALNT2, GGPS1, TBCE, BGN, LOC100533997, MAGEA10, NSDHL, GABRQ, CETN2, MRPL21, CPT1A, MIR4796, LYST, NDUFB4,
RABL3, HGD, ING1, GTF2E1, POLQ, ALCAM, GTPBP8, MIR4671, HCLS1, HTR3C, HEATR1, TMEM178A, PASD1, THUMPD2, KLHL24, CIMIP6, ILDR1, DTX3L, WDR5B, FAM162A, MIX23, CSTA, LTO1, FGF19, CCND1,
PARP14, PARP15, LINC00309, LSAMP, DUBR, SERTAD2, LOC339807, SLC49A4, LOC100129550, ACTN2, TMEM212, GHSR, TNFSF10, RMP64, MIR4446, SPICE1, SIDT1, CFAP44-AS1, CFAP44, MIR4789, CBLB, CIP2A, L1CAM, ABCD1, BCAP31,
PNCK, SLC6A8, IDH3G, PLXNB3, PDZD4, SRPK3, SSR4, DUSP9, CCNQ, MDFIC, SLITRK3, ACTR2, SERPINI2, ZFP92, SLC1A4, LOC400958, CEP68, NECTIN3-AS1, NECTIN3, ZNF185, PEX5L, SEC22A, PDIA5, SLC15A2, EAF2,
STXBP5L, ZBED2, YEATS2, ARGFX, PLCXD2, CD96, HACD2, MYLK-AS1, MTR, ADCY5, LGALS8, MCCC1, DCUN1D1, EDARADD, ATP11B, MIR567, C3orf52, GCSAM, UGP2, GAP43, SUGT1P3, WBP4, B3GNT5, LAMP3, DBIL5P2,
LOC100132215, OTX1, KLHL6, PLD1, HHLA2, MYH15, SLC8A1-AS1, PARP9, KPNA1, MDH1, SLC9C1, TAGLN3, ABHD10, TMPRSS7, VPS54, HSPBAP1, RETNLB, PHLDB2, TRAT1, LGALSL, MIR4434, AFTPH, WDPCP, FAM3A, NAXD,
CARS2, FHDC1, SEMA5B, LINC00635, MIR4753, NAA50, USF3, RAB1A, SPRED2, AVPR2, NAA10, RENBP, NUDT15, CTAG2, HAUS7, ZBBX, SUCLA2, LRRC77P, PDCD10, IFT57, ZNF275, MAGEA1, USP13, GABRA3, MRPL47,
NDUFB5, ACTL6A, ITM2B, CD200R1L, CD200R1, DRD3, RB1-DT, MTRF1, MIR5006, OR7E37P, NAA16, ZNF80, RGCC, QTRT2, VWA8-AS1, KBTBD7, VWA8, RAB20, EXOSC8, ALG5, AKAP11, TNFSF11, TMLHE, MYLK, FBXO40,
TTC14, CCDC39, KBTBD6, CSNK1A1L, SLC35A5, COA6, IQCB1, GOLGB1, SUPT20H, KANSL1-AS1, MFN1, GNB4, ZNF639, SIAH3, ERICH6B, OPN1MW, OPN1MW2, CBY2, ATP2B3, LINC00563, BTLA, LCP1, RUBCNL, RNU6-66P, DZIP3,
CPB2, CPB2-AS1, LINC01205, DPPA4, CD200, ELF1, RPL22L1, EIF5A2, SNORA31, KCNMB3, TPT1, KCTD4, LTBP1, SLC25A30, ATP6V1A, TARBP1, LINC00330, TPT1-AS1, COG3, BOC, MIR320D1, GUCA1C, LINC01192, MEIS1, MTCP1,
CMC4, FUNDC2, BRCC3, IKBKG, G6PD, ZDHHC23, TKTL1, TEX28, CCDC191, GAB3, SNORA56, DKC1, SNORA36A, MIR664B, LINC00636, MIR551B, LINC01354, MIR621, COL4A2-AS1, ARID4B, SLC25A15, MRPS31, FAM216B, SERPINI1, HTR2A,
CD47, COL4A2, LACC1, CCDC122, MIR718, IRAK1, ARHGAP4, HCFC1, TMEM187, MIR3202-2, MIR3202-1, OPN1LW, SLC16A14, SP140, SMIM9, F8, ZC3H13, TREX2, MIR568, RFXAP, GOLIM4, WDR49, MED4-AS1, MED4, CCDC80,
BBX, TIGIT, RAB39B, CLIC2, LINC00366, RUMY4, PPIAL4G, ANKRD20A12P, ATG3, BCHE, GTF2F2, MIR3134, DNAJC19, FXR1, POSTN, MIR569, SNORA70, RPL10, LINC00488, C3orf85, TRPC4, DPPA2, DGKH, SNHG33, MCF2L2,
NRAD1, ESD, SMIM2-IT1, ZMAT3, GPALPP1, NUFIP1, NHLRC3, CCNA1, LINC00462, TSC22D1-AS1, RCBTB2, SERTM1, LINC00547, LINC00571, UFM1, SLC10A3, TBL1XR1, MPP1, GRAMD1C, ZBTB20-AS1, TPTE2P3, LHFPL6, SMAD9, TPTE2P5, MECP2,
SP110, IGHMBP2, ENOX1, ABCC12, CWC22, DNER, SP100, ABCC11, FLJ46066, MIR4305, SOX2, SOX2-OT, CYSLTR2, COG6, DNASE1L1, TAFAZZIN, SLC2A2, SERP2, TNIK, TSC22D1, FBXO11, SOHLH2, PROSER1, SPART-AS1, LINC01132,
IRF2BP2, LINC00184, SPART, DCLK1, LPAR6, NBEA, ETAA1, CCDC70, LINC00548, MIR4703, STOML3, LINC00332, FOXO1, TMEM272, DHRS12, WDFY2, ARMC9, B3GNT7, MIR4777, UBL4A, LAGE3, PLXNA3, GDI1, FAM50A, ATP6AP1,
SIAH1, LOC100507577, LONP2, FNDC3B, FOXN2, PPP1R21, KANSL1, FREM2, STON1, LINC01014, MIR1258, RNU6-64P, PSMD1, HTR2B, LOC151475, C2orf72, CAB39, SPATA3, LOC151484, GPR55, SPATA3-AS1, SLC7A14, LINC00558, LINC00578, CNMD,
SUGT1, OLFM4, TRIP12, FBXO36, CAB39L, MIR1297, LINC00598, MLNR, SETDB2, CDADC1, EGFEM1P, LRPPRC, CALM2, MSH6, LINC01118, LINC01121, MCFD2, TTC7A, FNDC3A, LINC01119, DLEU7, EBPL, MIR548AD, DLEU7-AS1, KPNA3,
ST13P4, RNASEH2B-AS1, LOC644838, RCBTB1, PHF11, FLNA, ITM2C, EMD, MIR5007, KCNMB2, EPSTI1, ARL11, SPRYD7, VBP1, MIR759, PCDH8, CLDN11, LOC388942, KCNG3, STON1-GTF2A1L, VPS36, CKAP2, CTAGE10P, HNRNPA1L2, LOC728819,
THSD1, DYNC2LI1, ABCG5, PLEKHH2, STPG4, KCNK12, EPCAM, MIR559, PREPL, PPM1B, SIX3, SIX2, SLC3A1, FAM124A, SKIL, DLEU1, LINC02898, MIR3613, KCNRG, SERPINE3, TRIM13, MIR5693, PRKCI, MRGPRD, IGSF11,
MIR16-1, MIR15A, UTP14C, ALG11, MTA3, ABCG8, OXER1, HAAO, SRBD1, FKBP7, PJVK, PRKRA, TTN, TTN-AS1, CCDC141, CCDC169, CCDC169-SOHLH2, RNASEH2B, CAMKMT, GPR160, TMEM247, ATP6V1E2, CRIPT, RHOQ, PIGF,
SAMD7, LOC100128164, SEC62, LRRIQ4, ATP7B, INTS6, MRGPRF, MSH2, DUSP21, MRPS31P5, MIR3664, GUCY1B2, MORC1, PLEKHA3, RBM45, RNU6-71P, RB1, OSBPL6, PHC3, PKDCC, LRRC34, LRRC31, SOCS5, EPAS1, DLEU2,
NEMP2, NEK3, NEK5, COX7A2L, PRKCE, PELI1, NLGN1, IFT70A, IFT70B, GLS, MYNN, TERC, ACTRT3, MFSD6, DIPK2B, INPP1, ANKAR, PRR20A, PRR20B, PRR20C, PRR20D, PRR20E, NAB1, EML4, OSGEPL1,
ASNSD1, ACYP2, ORMDL1, SLC40A1, PMS1, PDE11A, TPCN2, HIBCH, TMEM174, ENTPD5, ZNF410, FAM161B, AGPS, SRGAP2B, AKAP19, SPR, LINC01116, MIR1246, WDR75, COPS2, NDUFAF4P1, MIR4716, PTGR2, MIR4505, BBOF1,
ALDH6A1, SHANK2-AS1, MIR4709, NPC2, ISCA2, SYNDIG1L, ABCD4, KDM6A, RBM34, KRABD4, TRIM64, NUP35, DUSP19, VRTN, CHST7, SI

Low copy number (651):
UPP2, COPS4, GALNT5, UBE2E3, SEC14L1, TCF4, SCN7A, ERMN, ACVR1, PSMD14, MIR4785, ACP3, DCC, SETBP1, ATF2, ATP5MC3, MIR933, CYTIP, B3GALT1, DHRS9, SPC25, KLHL41, FASTKD1, CERS6-AS1, BBS5,
WDSUB1, CLK1, NIF3L1, PPIL3, ORC2, LOC100506124, ACVR1C, PALS1, TTC21B, TTC21B-AS1, PLXDC2, WNK2, ZYG11B, ZZZ3, USP33, PPP1R1C, G6PC2, MIR4774, TBR1, STK39, CD302, SNORA70F, CCDC148-AS1, MARCHF7, ZNF829,
ROBO2, SCN2A, AP3M1, TADA2A, ITGB6, GALNT3, PRSS50, ALS2CL, LOC100132146, PRSS46P, NOSTRIN, SCN3A, GRB14, HLA-DQB2, ZNF568, SLC38A11, COBLL1, MIGA1, FIGN, LRRC2, CCR2, CCR5, CCR3, CPS1, CPS1-IT1,
CCRL2, FLRT2, VCL, RBMS1, PDE4DIP, ARHGAP44, CRIPTO, TMIE, CCDC148, MIR3136, MAGEC1, LY75, LY75-CD302, TANK, RTP3, NFIA, TMF1, KBTBD8, PTH1R, PRSS42P, C9orf40, CARNMT1, UBA3, PKP4, SCN1A,
ARL6IP5, ZFAND5, GDA, ALDH1A1, FLJ20518, LMOD3, PLA2R1, NRADDP, CCDC12, MYL3, GPR27, PROK2, TRPM6, SCN9A, C9orf57, MIR204, LTF, PIKFYVE, NBEAL2, MAPK10, BAZ2B, CAMP, MIR4443, CDC25A, NME6,
SPINK8, TREX1, ZNF589, TMA7, PLXNB1, CCDC51, ATRIP, RBM15B, MANF, MST1, APEH, CDHR4, AMIGO3, GMPPB, RNF123, MIR5193, INKA1, UBA7, MST1R, MON1A, CAMKV, TRAIP, BSN-DT, BSN, SHQ1,
DAPL1, LINC00870, KIF9, C1QTNF3-AMACR, NMRK1, RORB, SMC5-DT, MAMDC2-AS1, CFAP95-DT, PTAR1, CEMIP2, ABHD17B, CHMP2B, POU1F1, MIR4795, GRM2, IQCF6, IQCF4P, IQCF3, ATP6V1D, RAD54L2, PTPN23, KLHL18, C3orf38, ZNF654,
CSPG5, HTR1F, UCN2, SHISA5, MIR4793, IP6K2, DCAF1, LRP2, GXYLT2, RBM5, RBM5-AS1, HYAL3, NAA80, IFRD2, IP6K1, GNAI2, WDR6, IMPDH2, NDUFAF3, MIR191, MIR425, DALRD3, LSMEM2, SEMA3B, P4HTM,
SLC25A20, PRKAR2A, GPATCH2, ANXA1, CGGBP1, ABCB11, SETD2, XIRP2, CSRNP3, PGM5-AS1, KLF9, SMC5, C9orf85, MIR1284, EOGT, VGLL3, FBXW12, SLC26A6, TMEM89, CELSR3, ELP6, MIR711, COL7A1, UQCRC1, MIR1226,
GNAT1, SLC38A3, SEMA3F, ZMYND10, CYB561D2, NPRL2, TMEM115, HYAL2, TUSC2, QARS, RASSF1, ARIH2OS, PABIR1, PRKACG, ARIH2, CIMIP7, NICN1, AMT, TCTA, GPX1, IHO1, DAG1, BANCR, ENTREP1, KIF9-AS1,
MIR4787, C3orf18, HEMK1, CISH, TMEM252, ADK, TEX264, PFKFB4, DHX30, EBLN2, MIR5688, SMARCC1, HYAL1, USP19, CCDC71, LAMB2P1, LAMB2, KLHDC8B, RBM6, QRICH1, C3orf62, MIR4271, RYBP, MAPKAPK3, EIF4E3,
OSTF1, CFAP95, PGM5, ANK3, NCKIPSD, PPP4R2, RMDN2, USP4, ZNF33BP1, MTRNR2L7, FRMD4B, ZNF248, TJP2, CACNA2D2, DYTN, MITF, ITGB1, CADM2-AS2, FZD8, MIR4683, SULF1, MAP4, RHOA, PDZRN3, ZEB1-AS1,
GJD4, LYZL1, PTCHD3P1, LINC00837, CA10, LINC00838, CREM, MTPAP, ARHGAP12, KIF5B, FMR1-AS1, FMR1, CUL2, MASTL, LRRC37A6P, ACBD5, WAC-AS1, CCDC7, BAMBI, TRPM3, MAP3K8, LYZL2, JCAD, RAB18, ODAD2,
FXN, FMR1NB, YME1L1, TMC1, CDKAL1, DOCK3, WAC, ARL5B, AGBL1, EPC1, MKX, CCNY, SLITRK4, PTCHD3, SUV39H2, ZEB1, HACD1, ST8SIA6-AS1, RPP38-DT, RPP38, PPIAP30, OLAH, ACBD7, DCLRE1C, MEIG1,
FAM238B, FAM238A, ANKRD26, RPTN, TCHHL1, S100A10, S100A11, NRP1, MIR604, MIR938, CDNF, LINGO4, GPR158-AS1, CELF3, OAZ3, RIIAD1, NEBL-AS1, THEM5, LOC100132111, C2CD4D, THEM4, MIR4675, C1QL3, MIR1915HG, MIR1915,
SKIDA1, PDSS1, MINDY3, ST8SIA6, SLC39A12-AS1, NEBL, TRDMT1, NMT2, PRPF18, OPTN, COMMD3, SPAG6, LOC100499489, BMI1, COMMD3-BMI1, LOC100130992, EBLN1, TCHH, FLG, TUFT1, MAGEC2, SPANXN4, UBE2NL, MIR548I4, LOC283070,
THNSL1, HSPA14, MRPL9, MIR510, MIR509-3, MIR509-2, MIR509-1, MIR890, MIR891A, MIR891B, MIR888, MIR507, MIR506, MIR508, MIR514B, NSUN6, SLITRK2, MIR1265, PEX14, FOXP1, OTUD1, C10orf67, PTF1A, VIM, FAM171A1,
PHYH, MCM10, SEPHS1, BEND7, UCMA, APBB1IP, VAMP4, MYOC, METTL13, GAD2, HRNR, CRNN, FLG2, SELE, DNAJC1, ENKUR, TDRKH, SEC61A2, DHTKD1, MIR892A, MIR892B, MLLT10, NUDT5, TOP1P1, MYO3A,
FMO2, FMO6P, MIR603, CRCT1, LCE5A, GORAB, METTL18, SPANXN3, MIR4480, SNX27, UPF2, MIR514A3, MIR514A2, TAFA4, MSRB2, CD1C, CD1A, ANKRD30A, ABI1, FMO3, MIR1295B, MIR1295A, LOC646268, PRRX1, TAFA1,
FIRRM, SCYL3, PRRC2C, SELL, RORC, PRTFDC1, SLC19A2, MIR3120, DNM3OS, MIR199A2, MIR214, CCDC181, BLZF1, TNFSF4, TNFSF18, PIGC, PRDX6, SPANXN1, LOC730159, ANKRD45, CDC123, FCRL4, KLHL20, OR10K2, SFTA1P,
LINC00710, CELF2-AS2, CD1B, FMO4, FMO1, LINC01142, SPANXN2, ARHGAP21, F5, FASLG, PROSER2-AS1, ECHDC3, SUCO, FCRL2, FCRL3, CD5L, FCRL1, C1orf105, ANKRD36B, SNORD80, SNORD79, SNORD77, SNORD44, SNORD47, SNORD75,
SNORD78, SNORD74, SNORD76, SNORD81, GAS5, ZBTB37, GAS5-AS1, CENPL, FCRL5, OR6K6, OR6N1, PIP5K1B, OR6K2, OR10T2, OR10R2, OR10K1, OR6N2, OR10X1, OR10Z1, CERS6, OR6P1, CD1E, SLC39A1, CREB3L4, JTB,
RPS27, CRTC2, RAB13, MIR3119-2, MIR3119-1, NTMT2, CD1D, LTAP1, CFAP141, MIR190B, TARS1, DNAJC21, BRIX1, AMACR, RXFP3, C1QTNF3, PROSER2, GDNF, S100A5, S100A6, MTMR12, CHTOP, S100A13, S100A14, S100A16,
S100A1, NPR1, ILF2, SLC9C2, S100A3, S100A4, S100A2, DARS2, RC3H1, RAD1, OR6K3, MNDA, C5orf22, DENND4B, USP6NL, ITGA8, GATAD2B, SLC27A3, LCE3E, MIR4279, GOLPH3, HAX1, TPM3, PRLR, LOC340113,
SUB1, S100A7, S100A7P3, S100A7A, S100A8, RANBP3L, SPRR2C, SPRR2F, SPRR2G, SKP2, MIR580, LMBRD2, MIR514A1, S100A12, RGS4, CAPSL, IL7R, LELP1, PRR9, IL6R, RGS5, SERPINC1, AGXT2, LORICRIN, PGLYRP3,
CYCSP52, ETV3, PGLYRP4, ETV3L, TTC23L, INSRR, SH2D2A, SPTA1, ISG20L2, CRABP2, METTL25B, MRPL24, LOC1720, PRCC, HDGF, MYCBP2-AS1, NUP155, MIR557, SPRR3, SPRR4, SPRR1A, CREG1, LCE6A, SMCP, IVL,
UBAP2L
